Organism: Rattus norvegicus
Source: Rat Genome Database disease ontology annotations
Evidence codes: ISO sequence orthology

Genes annotated directly (1):
- Il2rb (interleukin 2 receptor subunit beta): exacerbates, ISO PMID:20460838

Further genes annotated to more specific terms (26):
Ucp2, Nr4a2, Anxa1, Mir146a, Mir21, Il17a, Il27, Nfkbia, Cd209d, Rorc, Il10, Ccl5, Hspd1, RT1-Ba, Ccr2, Nfkb1, Il23a, Ido1, Sting1, Ldlr, Il21, Foxp3, Bax, Il6, Nod2,
Mbl2

Disease: coccidiosis
A parasitic protozoa infectious disease that occurs in the intestinal tract of animals and humans caused by Coccidia protozoa. Immunocompromised persons are at greater risk of developing the infection.
Identifier: DOID:2113
Synonyms: besnoitiases; Besnoitiasis; Besnoitioses; Besnoitiosis; coccidioses
Parent terms: is a parasitic protozoa infectious disease
Child terms with annotated genes: cryptosporidiosis (2); toxoplasmosis (25)
